Phenotype: Primary gonadal insufficiency
Species: Homo sapiens
Database: Human Phenotype Ontology gene annotations
Identifier: HP:0008193
Parent terms: is a Puberty and gonadal disorders

Genes with this phenotype in their diseases (17):
- EIF2B1 (eukaryotic translation initiation factor 2B subunit alpha): leukoencephalopathy with vanishing white matter 1 (OMIM:603896)
- ZFPM2 (zinc finger protein, FOG family member 2): 46,XY partial gonadal dysgenesis (ORPHA:251510, occasional)
- WT1 (WT1 transcription factor): 46,XY partial gonadal dysgenesis (ORPHA:251510, occasional)
- MAP3K1 (mitogen-activated protein kinase kinase kinase 1): 46,XY partial gonadal dysgenesis (ORPHA:251510, occasional)
- NR5A1 (nuclear receptor subfamily 5 group A member 1): 46,XY partial gonadal dysgenesis (ORPHA:251510, occasional)
- CYP17A1 (cytochrome P450 family 17 subfamily A member 1): 46,XY difference of sex development due to isolated 17,20-lyase deficiency (ORPHA:90796, very frequent)
- CYB5A (cytochrome b5 type A): 46,XY difference of sex development due to isolated 17,20-lyase deficiency (ORPHA:90796, very frequent)
- WFS1 (wolframin ER transmembrane glycoprotein): Wolfram-like syndrome (ORPHA:411590, frequent)
- DHX37 (DEAH-box helicase 37): 46,XY partial gonadal dysgenesis (ORPHA:251510, occasional)
- GATA4 (GATA binding protein 4): 46,XY partial gonadal dysgenesis (ORPHA:251510, occasional)
- NR0B1 (nuclear receptor subfamily 0 group B member 1): 46,XY partial gonadal dysgenesis (ORPHA:251510, occasional)
- NSMCE2 (NSE2 SUMO ligase component of SMC5/6 complex): Microcephalic primordial dwarfism-insulin resistance syndrome (ORPHA:436182, very frequent)
- SOX9 (SRY-box transcription factor 9): 46,XY partial gonadal dysgenesis (ORPHA:251510, occasional)
- VAMP7 (vesicle associated membrane protein 7): 46,XY partial gonadal dysgenesis (ORPHA:251510, occasional)
- SRY (sex determining region Y): 46,XY partial gonadal dysgenesis (ORPHA:251510, occasional)
- WWOX (WW domain containing oxidoreductase): 46,XY partial gonadal dysgenesis (ORPHA:251510, occasional)
- XRCC4 (X-ray repair cross complementing 4): Microcephalic primordial dwarfism-insulin resistance syndrome (ORPHA:436182, very frequent)
